phagocytosis (GO:0006909)
Caenorhabditis elegans, WormEnrichr library GO Biological Process AutoRIF

Set type: genes linked to the term through PubMed papers that mention both

Genes (49):
- let-363 (Target of rapamycin homolog)
- mxl-2 (Max-like protein homolog 2)
- arf-6 (ADP-ribosylation factor 6)
- anmt-1 (Nicotinamide N-methyltransferase)
- ced-7 (ABC transporter ced-7;ABC transporter domain-containing protein)
- nhr-62 (NR LBD domain-containing protein;Nuclear hormone receptor family member nhr-62)
- rab-7 (Ras-related protein Rab-7a)
- rab-5 (small monomeric GTPase)
- sepa-1 (Protein sepa-1)
- sqst-1 (ZZ-type domain-containing protein)
- eat-3 (Dynamin-like GTPase OPA1, mitochondrial)
- mev-1 (Succinate dehydrogenase cytochrome b560 subunit, mitochondrial)
- ins-18 (INSulin related)
- skn-1 (BZIP domain-containing protein;Protein skinhead-1)
- epg-2 (Ectopic P granules protein 2)
- bec-1 (Beclin homolog)
- ced-3 (Cell death protein 3 subunit p17)
- ttr-11 (Transthyretin-like family protein)
- scav-3 (Sensory neuron membrane protein 2)
- mel-26 (Protein maternal effect lethal 26;Protein roadkill)
- rab-35 (Ras-related protein Rab-35)
- snx-6 (PX domain-containing protein;Sorting nexin/Vps5-like C-terminal domain-containing protein)
- vps-34 (Phosphatidylinositol 3-kinase catalytic subunit type 3)
- lst-4 (PX domain-containing protein;Sorting nexin lst-4)
- hlh-30 (Helix-loop-helix protein 30)
- epg-7 (Autophagy-related protein 11 C-terminal domain-containing protein)
- ced-10 (Ras-related protein ced-10)
- pdr-1 (E3 ubiquitin-protein ligase parkin;RBR-type E3 ubiquitin transferase;Ubiquitin-like domain-containing protein)
- tald-1 (Transaldolase)
- kin-1 (cAMP-dependent protein kinase catalytic subunit)
- ndk-1 (Nucleoside diphosphate kinase)
- lmp-2 (Lysosome-associated membrane glycoprotein 5)
- sem-5 (Sex muscle abnormal protein 5)
- pha-4 (Defective pharyngeal development protein 4)
- lgg-1 (Protein lgg-1)
- nprl-2 (Nitrogen permease regulator 2)
- daf-16 (Forkhead box protein O)
- pgl-1 (Guanyl-specific ribonuclease pgl-1)
- dkf-1 (Serine/threonine-protein kinase dkf-1)
- wee-1.3 (Membrane-associated tyrosine- and threonine-specific cdc2-inhibitory kinase wee-1.3)
- daf-18 (Phosphatidylinositol 3,4,5-trisphosphate 3-phosphatase and dual-specificity protein phosphatase daf-18)
- atg-16.2 (Autophagic-related protein 16.2)
- daf-7 (Dauer larva development regulatory growth factor daf-7)
- lgg-2 (Protein lgg;Protein lgg-2)
- arl-8 (ADP-ribosylation factor-like protein 8B)
- daf-2 (Insulin-like receptor subunit beta;Protein kinase domain-containing protein;receptor protein-tyrosine kinase)
- dyn-1 (Dynamin)
- pgl-3 (Guanyl-specific ribonuclease pgl-3)
- fzo-1 (Transmembrane GTPase fzo-1)
